Organism: Homo sapiens
Source: Enrichr library GeDiPNet 2023
Set type: genes associated with a disease
Resource: http://gedipnet.bicnirrh.res.in/

Genes (9):
- CAMKMT (calmodulin-lysine N-methyltransferase)
- FDX2 (ferredoxin 2)
- IL1A (interleukin 1 alpha)
- IL1B (interleukin 1 beta)
- IL6 (interleukin 6)
- MT-TW (mitochondrially encoded tRNA tryptophan)
- RRM2B (ribonucleotide reductase regulatory TP53 inducible subunit M2B)
- TNF (tumor necrosis factor)
- VDAC1 (voltage dependent anion channel 1)

Gene list: Megaconial Myopathies
